Organism: Rattus norvegicus
Source: miEAA, GO Annotations indirect mature

microRNAs (24):
- rno-miR-93-5p
- rno-miR-129-5p
- rno-miR-101a-3p
- rno-miR-351-5p
- rno-miR-145-5p
- rno-miR-200c-3p
- rno-miR-222-3p
- rno-miR-26b-5p
- rno-miR-132-3p
- rno-miR-221-3p
- rno-miR-200a-3p
- rno-miR-144-3p
- rno-miR-27a-5p
- rno-miR-21-3p
- rno-miR-26a-5p
- rno-miR-429
- rno-miR-212-3p
- rno-miR-200b-3p
- rno-miR-34a-5p
- rno-miR-21-5p
- rno-miR-216a-5p
- rno-miR-34a-3p
- rno-miR-106b-5p
- rno-miR-31a-5p

microRNA set: negative regulation of epithelial cell proliferation (GO:0050680)
